Organism: Homo sapiens
Source: Harmonizome dataset PFOCR Pathway Figure Associations 2023
Set type: pathway

Genes (9):
BAD BAX BID BIK BMF BOK FADD HRK TRADD

Set: PMC3149740__F5
Mammals have two distinct but ultimately converging pathways to apoptosis (Pathway Figure Optical Character Recognition, )
Study: PMC3149740
Link: https://pfocr.wikipathways.org/figures/PMC3149740__F5.html
